# Fanconi anemia complementation group O

Organism: Rattus norvegicus
Source: Alliance of Genome Resources disease annotations
Evidence codes: IEA electronic annotation

A Fanconi anemia that has material basis in homozygous mutation in the RAD51C gene on chromosome 17q21-q24.

Associated genes (1):
- Rad51c (RAD51 paralog C): implicated via orthology, IEA based on RAD51C (Hsa)

Identifier: DOID:0111096
Synonyms: FANCO
Parent terms: is a autosomal recessive disease; is a Fanconi anemia
